barbed-end actin filament uncapping
Homo sapiens, Gene Ontology annotations

The removal of capping protein from the barbed (or plus) end of actin filaments to free the ends for addition, exchange or removal of further actin subunits.

Identifier: GO:0051638
Synonyms: barbed end actin filament uncapping; barbed end F-actin uncapping; barbed-end F-actin uncapping; plus end actin filament uncapping; plus end F-actin uncapping; plus-end actin filament uncapping
Parent terms: is a actin filament uncapping
Aspect: biological process
Evidence codes: IEA electronic annotation; ISS sequence or structural similarity

Genes annotated directly (1):
- CARMIL1 (capping protein regulator and myosin 1 linker 1): involved in, ISS; IEA
